Organism: Schizosaccharomyces pombe
Source: PomBase single-locus phenotype annotations

Genes whose perturbation gives this phenotype (7):
- ccq1 (shelterin complex HEAT repeat subunit Ccq1): ccq1-T93A (amino_acid_mutation, Not assayed or wild type, Chromatin immunoprecipitation experiment) PMID:24013504; ccq1-T93A (amino_acid_mutation, Not assayed or wild type, Chromatin immunoprecipitation experiment) PMID:27253066; ccq1delta (deletion, Chromatin immunoprecipitation experiment) PMID:24013504
- clr4 (histone lysine H3-K9 methyltransferase (Suv39) Clr4): clr4delta (deletion, Chromatin immunoprecipitation experiment) PMID:27451393
- rad26 (ATR checkpoint kinase regulatory subunit Rad26): rad26delta (deletion, Chromatin immunoprecipitation experiment) PMID:20140190
- rad3 (ATR checkpoint kinase Rad3): rad3delta (deletion, Chromatin immunoprecipitation experiment) PMID:20140190
- taz1 (telomere length regulator): taz1delta (deletion, microscopy) PMID:11676924
- tls1 (splicing factor Tls1): tls1delta (deletion, microscopy) PMID:25245948
- trt1 (telomerase reverse transcriptase Trt1): trt1delta (deletion, Chromatin immunoprecipitation experiment) PMID:18160711

Phenotype: abolished protein localization to telomere during vegetative growth
A cell phenotype observed in the vegetative growth phase of the life cycle in which the localization of a protein to the telomere of a chromosome does not occur.
Identifier: FYPO:0003109
Synonyms: abolished protein localisation to chromosome, telomeric region, during vegetative growth; abolished protein localisation to telomere during vegetative growth; abolished protein localization to chromosome, telomeric region, during vegetative growth; protein localization to telomere abolished during vegetative growth
Parent terms: is a abnormal protein localization to telomere during vegetative growth
